# GW405833

Organism: Homo sapiens
Source: DGIdb

Targets (8):
- CBX1 (chromobox 1): DTC
- ATAD5 (ATPase family AAA domain containing 5): DTC
- TSHR (thyroid stimulating hormone receptor): DTC
- CNR2 (cannabinoid receptor 2): agonist; GuideToPharmacology
- GBA1 (glucosylceramidase beta 1): DTC
- HPGD (15-hydroxyprostaglandin dehydrogenase): DTC
- ATXN2 (ataxin 2): DTC
- CYP3A4 (cytochrome P450 family 3 subfamily A member 4): DTC
